# PDE7B

Organism: Homo sapiens
Source: Harmonizome dataset Pathway Commons Protein-Protein Interactions
Set type: interacting protein
Association: protein-protein associations from low-throughput or high-throughput protein-protein interaction data
Measurement: association by data aggregation

phosphodiesterase 7B. The 3',5'-cyclic nucleotides cAMP and cGMP function as second messengers in a wide variety of signal transduction pathways. 3',5'-cyclic nucleotide phosphodiesterases (PDEs) catalyze the hydrolysis of cAMP and cGMP to the corresponding 5'-monophosphates and provide a mechanism to downregulate cAMP and cGMP signaling. This gene encodes a cAMP-specific phosphodiesterase, a member of the cyclic nucleotide phosphodiesterase family.[provided by RefSeq, Apr 2009] (NCBI Entrez Gene Database, 27115)

Genes (2):
- SRPK2 (SRSF protein kinase 2)
- ELAVL1 (ELAV like RNA binding protein 1)

Link: http://www.ncbi.nlm.nih.gov/gene/27115
